GO term: neuron development
Species: Homo sapiens
Database: Gene Ontology annotations
Description: The process whose specific outcome is the progression of a neuron over time, from initial commitment of the cell to a specific fate, to the fully functional differentiated cell.
Identifier: GO:0048666
Parent terms: is a cell development; part of neuron differentiation
Child terms with annotated genes: noradrenergic neuron development (3); neuron recognition (42); central nervous system neuron development (56); neuron projection development (549); neuromast hair cell development (2); photoreceptor cell development (27); neuron maturation (33); cell morphogenesis involved in neuron differentiation (325); peripheral nervous system neuron development (7); inner ear receptor cell development (24)
Aspect: biological process
Further genes annotated only to more specific terms: 618
Evidence codes: IBA biological aspect of ancestor; IDA direct assay; IEA electronic annotation; IEP expression pattern; IMP mutant phenotype; ISS sequence or structural similarity; NAS non-traceable author statement; TAS traceable author statement

Genes annotated directly (13):
- ISL2 (ISL LIM homeobox 2): involved in, TAS PMID:9452425; IEA
- HS6ST1 (heparan sulfate 6-O-sulfotransferase 1): involved in, IMP PMID:21700882
- UGDH (UDP-glucose 6-dehydrogenase): involved in, IMP PMID:32001716
- ARX (aristaless related homeobox): involved in, IBA; IEA
- NTRK1 (neurotrophic receptor tyrosine kinase 1): acts upstream of or within, IDA PMID:27655914
- EPHA5 (EPH receptor A5): involved in, IEP PMID:10375373
- TENM4 (teneurin transmembrane protein 4): involved in, IMP PMID:26188006
- THOC2 (THO complex subunit 2): involved in, IMP PMID:26166480
- PPT1 (palmitoyl-protein thioesterase 1): involved in, TAS PMID:11136716
- ALK (ALK receptor tyrosine kinase): involved in, TAS PMID:19459784
- TDP2 (tyrosyl-DNA phosphodiesterase 2): involved in, IMP PMID:24658003
- SRF (serum response factor): involved in, TAS PMID:17200232
- WNK1 (WNK lysine deficient protein kinase 1): involved in, NAS PMID:15060842

Genes annotated directly: involved in, IBA (19):
- ALX1 (ALX homeobox 1)
- ALX3 (ALX homeobox 3)
- ALX4 (ALX homeobox 4)
- ATP8A2 (ATPase phospholipid transporting 8A2)
- DMD (dystrophin)
- DRGX (dorsal root ganglia homeobox)
- ESX1 (ESX homeobox 1)
- ISX (intestine specific homeobox)
- LINGO1 (leucine rich repeat and Ig domain containing 1)
- PBX1 (PBX homeobox 1)
- PBX2 (PBX homeobox 2)
- PBX3 (PBX homeobox 3)
- PBX4 (PBX homeobox 4)
- PHOX2A (paired like homeobox 2A)
- PHOX2B (paired like homeobox 2B)
- RHOXF1 (Rhox homeobox family member 1)
- RHOXF2 (Rhox homeobox family member 2)
- RHOXF2B (Rhox homeobox family member 2B)
- VSX1 (visual system homeobox 1)

Genes annotated directly: involved in, IEA (10):
DPYSL3, MAP1B, NRP1, MYO7A, ATAT1, GABRB2, PACSIN1, GABRA5, KDM1A, GABRB3

Genes annotated directly: involved in, ISS (4):
MEST, XBP1, MEF2C, GLI2

Genes annotated directly: involved in, ISS; IEA (5):
TGFB2 ASCL1 MYT1L POU3F2 UGCG
